# Decreased NK T Cell Number (MP:0008040)

Organism: Mus musculus
Source: Enrichr library KOMP2 Mouse Phenotypes 2022
Set type: genes associated with a phenotype
Resource: https://www.mousephenotype.org/

Genes (16):
Cd38, Prss57, Cog6, Bach2, Atad2b, Sik3, Mfng, Babam1, Abcg8, Gpr83, Amelx, Ncf2, Cimap1b, Nub1, Clpp, Dph6
